POF1B (Homo sapiens): relations recorded in curated interaction databases

POF1B interacts with ACAD9 (IntAct/BioGRID) [PMID 28514442, 33961781]; ACD (IntAct/BioGRID) [PMID 28514442, 33961781]; ACTA2 (BioGRID) [PMID 24981860]; ADH1C (BioGRID) [PMID 33961781]; AGPAT1 (BioGRID) [PMID 33961781]; APIP (BioGRID) [PMID 33961781]; APTX (BioGRID) [PMID 33961781]; AQP12B (BioGRID) [PMID 33961781]; ARL4A (IntAct/BioGRID) [PMID 32296183]; ASCL1 (BioGRID) [PMID 33961781]; ATP6AP2 (BioGRID) [PMID 33961781]; BCL6 (IntAct/BioGRID) [PMID 32296183]; BLMH (BioGRID) [PMID 24981860]; BPHL (BioGRID) [PMID 33961781]; C18orf21 (BioGRID) [PMID 33961781]; C1orf35 (BioGRID) [PMID 33961781]; CA8 (IntAct/BioGRID) [PMID 26186194, 28514442, 33961781]; CALML5 (BioGRID) [PMID 24981860]; CASP14 (BioGRID) [PMID 24981860]; CBLL2 (BioGRID) [PMID 33961781]; CCDC51 (IntAct/BioGRID) [PMID 26186194, 28514442, 33961781]; CCNC (BioGRID) [PMID 33961781]; CCNYL1 (IntAct/BioGRID) [PMID 28514442, 33961781]; CCR1 (BioGRID) [PMID 33961781]; CDH1 (BioGRID) [PMID 25468996].
POF1B interacts with CDK15 (IntAct/BioGRID) [PMID 28514442, 33961781]; CDK5 (IntAct/BioGRID) [PMID 32707033]; CDKL3 (IntAct/BioGRID) [PMID 32707033]; CFAP298 (IntAct/BioGRID) [PMID 26186194, 28514442, 33961781]; CFTR (IntAct/BioGRID) [PMID 26618866]; CHD4 (BioGRID) [PMID 28977666]; CHST10 (BioGRID) [PMID 33961781]; CLK4 (IntAct/BioGRID) [PMID 32707033]; COA5 (BioGRID) [PMID 33961781]; COL8A1 (IntAct/BioGRID) [PMID 32296183]; COPS5 (IntAct/BioGRID) [PMID 21145461]; CSGALNACT1 (BioGRID) [PMID 33961781]; CTSD (BioGRID) [PMID 24981860]; CUL4A (BioGRID) [PMID 32235678]; CYLD (BioGRID) [PMID 27591049]; DAG1 (IntAct) [PMID 30914516]; DDX19B (IntAct/BioGRID) [PMID 26186194, 28514442]; DDX24 (BioGRID) [PMID 35864588]; DDX39B (BioGRID) [PMID 32989256]; DEFB106A (BioGRID) [PMID 33961781]; DEFB106B (BioGRID) [PMID 33961781]; DPEP2 (BioGRID) [PMID 33961781]; DPPA4 (BioGRID) [PMID 33961781]; DTL (BioGRID) [PMID 33961781]; DUX4 (IntAct/BioGRID) [PMID 26816005].
POF1B interacts with E2F6 (IntAct/BioGRID) [PMID 27705803, 33961781]; EBF2 (BioGRID) [PMID 33961781]; ECI2 (IntAct) [PMID 29426014]; EHBP1 (BioGRID) [PMID 33961781]; EIF1AX (IntAct/BioGRID) [PMID 28514442]; EIF2B5 (BioGRID) [PMID 33961781]; ELOA2 (BioGRID) [PMID 33961781]; ERCC3 (BioGRID) [PMID 33961781]; ESR1 (IntAct/BioGRID) [PMID 21182205]; EYA1 (BioGRID) [PMID 28675297]; EYA4 (BioGRID) [PMID 28675297]; EZH2 (BioGRID) [PMID 27634302]; FAM90A1 (IntAct/BioGRID) [PMID 32296183]; FANCD2 (BioGRID) [PMID 31180492]; FBXW7 (BioGRID) [PMID 33658012]; FCF1 (IntAct/BioGRID) [PMID 28514442, 33961781]; FES (IntAct/BioGRID) [PMID 32707033]; FGFRL1 (BioGRID) [PMID 33961781]; FMNL2 (BioGRID) [PMID 33961781]; FNDC1 (BioGRID) [PMID 33961781]; FNDC5 (BioGRID) [PMID 33961781]; FRS3 (IntAct/BioGRID) [PMID 32296183]; FSTL1 (BioGRID) [PMID 33961781]; FTH1 (IntAct/BioGRID) [PMID 28514442, 33961781]; G3BP1 (BioGRID) [PMID 24981860].
POF1B interacts with GABARAPL1 (IntAct) [PMID 20562859]; GABPA (BioGRID) [PMID 33961781]; GEM (IntAct/BioGRID) [PMID 32296183]; GFER (BioGRID) [PMID 33961781]; GMCL1 (IntAct/BioGRID) [PMID 26186194, 28514442, 33961781]; GOT1 (BioGRID) [PMID 33961781]; GPATCH2L (IntAct/BioGRID) [PMID 28514442, 33961781]; GPR18 (IntAct/BioGRID) [PMID 26186194, 28514442, 33961781]; HCN1 (BioGRID) [PMID 33961781]; HNRNPA1 (BioGRID) [PMID 25324306]; HRC (IntAct/BioGRID) [PMID 28514442]; IFNA4 (BioGRID) [PMID 33961781]; IGFN1 (IntAct/BioGRID) [PMID 32296183]; IQUB (BioGRID) [PMID 33961781]; IVL (BioGRID) [PMID 24981860]; JADE1 (IntAct/BioGRID) [PMID 24981860]; KAT7 (BioGRID) [PMID 24981860]; KCTD9 (IntAct/BioGRID) [PMID 32296183]; KIR3DS1 (IntAct/BioGRID) [PMID 26186194, 28514442, 33961781]; KLHL11 (BioGRID) [PMID 33961781]; KLHL38 (IntAct/BioGRID) [PMID 32296183]; KRT17 (BioGRID) [PMID 29859926]; LGALS14 (IntAct/BioGRID) [PMID 32296183]; LGALS7 (BioGRID) [PMID 24981860]; LGALS7B (BioGRID) [PMID 24981860].
POF1B interacts with LOXL2 (BioGRID) [PMID 31409639]; LRRC10 (BioGRID) [PMID 33961781]; LRRK2 (IntAct) [PMID 31046837]; MALAT1 (BioGRID) [PMID 28973437]; MAP3K7 (IntAct/BioGRID) [PMID 32707033]; MAU2 (BioGRID) [PMID 31010829]; MBNL1 (BioGRID) [PMID 33961781]; MMP14 (BioGRID) [PMID 33961781]; MOGAT3 (BioGRID) [PMID 33961781]; MS4A6E (BioGRID) [PMID 33961781]; MYCBPAP (BioGRID) [PMID 33961781]; NDUFS5 (BioGRID) [PMID 33961781]; NEK8 (IntAct/BioGRID) [PMID 32707033]; NFATC2IP (BioGRID) [PMID 35831314]; NHLRC2 (BioGRID) [PMID 31594818]; NKAIN3 (BioGRID) [PMID 33961781]; NPPA (IntAct/BioGRID) [PMID 28514442]; NUDT3 (BioGRID) [PMID 33961781]; OR13C3 (BioGRID) [PMID 33961781]; OR2A4 (BioGRID) [PMID 33961781]; P2RX6 (BioGRID) [PMID 33961781]; PAK3 (BioGRID) [PMID 36736316]; PDE4DIP (IntAct/BioGRID) [PMID 28514442, 33961781]; PFDN5 (BioGRID) [PMID 33961781]; PGK2 (IntAct/BioGRID) [PMID 28514442, 33961781].
POF1B interacts with PHAF1 (IntAct/BioGRID) [PMID 26186194, 28514442, 33961781]; PHF11 (BioGRID) [PMID 33961781]; PI4KA (IntAct/BioGRID) [PMID 28514442]; PI4KAP1 (BioGRID) [PMID 33961781]; PIGT (BioGRID) [PMID 33961781]; PKP1 (BioGRID) [PMID 24981860]; PLAC8L1 (BioGRID) [PMID 33961781]; PLK2 (IntAct/BioGRID) [PMID 26186194, 28514442, 33961781]; POC5 (IntAct) [PMID 30845169]; POLR2L (BioGRID) [PMID 33961781]; PPARG (BioGRID) [PMID 30699358]; PPL (IntAct/BioGRID) [PMID 32296183]; PPP2R2B (BioGRID) [PMID 33961781]; PRKAG1 (IntAct/BioGRID) [PMID 32707033]; PRNP (BioGRID) [PMID 36543142]; PROK2 (BioGRID) [PMID 33961781]; PRSS16 (BioGRID) [PMID 33961781]; PTDSS1 (BioGRID) [PMID 33961781]; PTEN (BioGRID) [PMID 29117568]; PTPDC1 (BioGRID) [PMID 28675297]; RAB9B (IntAct/BioGRID) [PMID 28514442]; RANBP3 (BioGRID) [PMID 24981860]; RANBP9 (BioGRID) [PMID 34383978]; RFPL3 (IntAct/BioGRID) [PMID 32296183]; RHBDD1 (BioGRID) [PMID 33961781].
POF1B interacts with RIPK4 (IntAct/BioGRID) [PMID 32707033]; RIPPLY3 (BioGRID) [PMID 33961781]; RMC1 (IntAct/BioGRID) [PMID 33144569]; RNF113A (BioGRID) [PMID 35819319]; RNF31 (BioGRID) [PMID 27545878]; RNF4 (BioGRID) [PMID 32521226]; RNGTT (BioGRID) [PMID 28675297]; RTCA (BioGRID) [PMID 33961781]; SARAF (BioGRID) [PMID 33961781]; SCGB1D1 (BioGRID) [PMID 33961781]; SCN3B (BioGRID) [PMID 33961781]; SERPINB3 (BioGRID) [PMID 24981860]; SERPINB5 (BioGRID) [PMID 24981860]; SFN (BioGRID) [PMID 24981860]; SH2D3A (BioGRID) [PMID 33961781]; SKA3 (BioGRID) [PMID 33961781]; SLC25A6 (BioGRID) [PMID 33961781]; SLC35F2 (BioGRID) [PMID 33961781]; SLC37A4 (BioGRID) [PMID 33961781]; SOSTDC1 (BioGRID) [PMID 32801337]; SOX2 (BioGRID) [PMID 34732716]; SPICE1 (BioGRID) [PMID 33961781]; SSUH2 (BioGRID) [PMID 33961781]; ST6GALNAC6 (BioGRID) [PMID 33961781]; STAG1 (BioGRID) [PMID 31010829].
POF1B interacts with STK11 (BioGRID) [PMID 33961781]; STK16 (IntAct/BioGRID) [PMID 28514442, 33961781]; STX17 (BioGRID) [PMID 33961781]; SYT17 (IntAct/BioGRID) [PMID 32296183]; TAOK3 (BioGRID) [PMID 36736316]; TBC1D22B (IntAct/BioGRID) [PMID 28514442, 33961781]; TEFM (BioGRID) [PMID 33961781]; THAP10 (BioGRID) [PMID 33961781]; TPM2 (IntAct/BioGRID) [PMID 28514442]; TSPAN8 (BioGRID) [PMID 33961781]; UCHL5 (BioGRID) [PMID 21800051]; YES1 (IntAct/BioGRID) [PMID 32707033]; ZC3HC1 (BioGRID) [PMID 33961781]; ZCCHC17 (IntAct/BioGRID) [PMID 28514442]; ZDHHC19 (BioGRID) [PMID 33961781]; ZDHHC23 (IntAct/BioGRID) [PMID 28514442, 33961781]; ZNF550 (BioGRID) [PMID 33961781]; ZRANB1 (BioGRID) [PMID 35944360]; ZSCAN12 (BioGRID) [PMID 33961781]; ZSCAN20 (IntAct/BioGRID) [PMID 26186194, 28514442, 33961781].